Factor: CNOT3 (CCR4-NOT transcription complex subunit 3) (part 2 of 8)
Species: Homo sapiens
Database: GTRD 20.06
Method: at least one ChIP-seq meta-cluster of the factor in the promoter, -1000 to +100 bp from the transcription start site

Bound genes, continued:
BRCA1, BRCA2, BRCC3, BRD1, BRD10, BRD2, BRD3, BRD3OS, BRD4, BRD7, BRD7P1, BRD7P2, BRD7P5, BRD9, BRDT, BRF1, BRF2, BRI3, BRI3BP, BRI3BPP1, BRINP1, BRINP2, BRINP3, BRINP3-DT, BRIP1,
BRIX1, BRK1, BRME1, BRMS1, BRMS1L, BROX, BRPF1, BRPF3, BRSK1, BRSK2, BRWD1, BRWD1P3, BSCL2, BSDC1, BSG, BSN, BSN-DT, BSPRY, BSX, BTBD1, BTBD10, BTBD16, BTBD19, BTBD2, BTBD3,
BTBD6, BTBD7, BTBD9, BTD, BTF3L4, BTG1, BTG2, BTG2-DT, BTG3, BTG4, BTN2A3P, BTN3A1, BTN3A3, BTNL12P, BTNL9, BTRC, BUB1, BUB1B, BUB3, BUD13, BUD13-DT, BUD23, BUD31, BX072579.1, BX072579.2,
BX255925.1, BX284668.6, BX322559.1, BX323046.1, BX539320.1, BX640514.1, BYSL, BZW1, BZW1-AS1, BZW2, C10orf105, C10orf143, C10orf53, C10orf67, C10orf67-AS1, C10orf88B, C10orf90, C10orf95-AS1, C11orf21, C11orf24, C11orf65, C11orf68, C11orf71, C11orf87, C11orf91,
C11orf96, C11orf98, C12orf42, C12orf43, C12orf56, C12orf57, C12orf60, C12orf75, C12orf76, C13orf46, C14orf119, C14orf132, C14orf180, C14orf39, C14orf93, C15orf40, C15orf61, C16orf46, C16orf86, C16orf89, C16orf95, C16orf95-DT, C17orf100, C17orf107, C17orf113,
C17orf114, C17orf58, C17orf67, C17orf75, C18orf32, C18orf54, C18orf63, C19orf12, C19orf25, C19orf33, C19orf38, C19orf44, C19orf47, C19orf48P, C19orf53, C19orf67, C19orf73, C19orf81, C19orf84, C1D, C1GALT1, C1GALT1C1, C1GALT1C1L, C1GALT1P3, C1orf122,
C1orf159, C1orf167, C1orf167-AS1, C1orf174, C1orf198, C1orf21, C1orf21-DT, C1orf210, C1orf216, C1orf220, C1orf35, C1orf50, C1orf52, C1orf53, C1orf56, C1orf74, C1orf87, C1orf94, C1QBP, C1QL1, C1QL1P1, C1QL2, C1QL3, C1QL4, C1QTNF1,
C1QTNF1-AS1, C1QTNF12, C1QTNF2, C1QTNF6, C1QTNF8, C1QTNF9, C1QTNF9B, C1R, C1RL, C1RL-AS1, C2, C20orf204, C20orf96, C21orf58, C21orf91, C22orf23, C22orf39, C22orf46P, C2CD2, C2CD2L, C2CD3, C2CD4B, C2CD5, C2orf15, C2orf42,
C2orf48, C2orf68, C2orf69, C2orf72, C2orf76, C2orf92, C3, C3orf18, C3orf38, C3orf52, C3orf62, C3orf70, C3orf80, C3orf85, C4orf33, C4orf36, C4orf46, C5AR2, C5orf15, C5orf22, C5orf24, C5orf47, C5orf52, C5orf63, C6orf120,
C6orf132, C6orf136, C6orf141, C6orf15, C6orf47, C6orf52, C6orf62, C7orf25, C7orf57, C8G, C8orf33, C8orf34, C8orf34-AS1, C8orf44, C8orf58, C8orf74, C8orf76, C8orf82, C8orf88, C9, C9orf163, C9orf40, C9orf43, C9orf47, C9orf72,
C9orf78, C9orf85, CA10, CA11, CA12, CA13, CA2, CA3, CA4, CA5B, CA5BP1, CA7, CA8, CA9, CAAP1, CAB39, CAB39L, CABCOCO1, CABIN1, CABLES1, CABLES2, CABP1, CABP1-DT, CABP2, CABP4,
CABP7, CABP7-DT, CABYR, CACFD1, CACHD1, CACNA1A, CACNA1B, CACNA1B-AS2, CACNA1D, CACNA1E, CACNA1F, CACNA1G, CACNA1H, CACNA1I, CACNA2D1, CACNA2D2, CACNA2D3, CACNA2D4, CACNB1, CACNB2, CACNB3, CACNB4, CACNG1, CACNG2, CACNG4,
CACNG5, CACNG6, CACNG7, CACNG8, CACTIN, CACTIN-AS1, CACUL1, CACYBP, CACYBPP3, CAD, CADM1, CADM2, CADM3, CADM4, CADPS, CADPS2, CAGE1, CALB1, CALB2, CALCA, CALCB, CALCOCO1, CALCOCO2, CALCR, CALD1,
CALHM1, CALHM2, CALHM3, CALHM6, CALM1, CALM2, CALM3, CALML5, CALN1, CALR, CALR3, CALU, CALY, CAMK1, CAMK1D, CAMK2B, CAMK2D, CAMK2G, CAMK2N1, CAMK2N2, CAMK4, CAMKK1, CAMKK2, CAMKMT, CAMKV,
CAMLG, CAMSAP1, CAMSAP2, CAMSAP3, CAMTA1, CAMTA2, CAND1, CAND2, CANT1, CANX, CAP1, CAP1P2, CAP2, CAPG, CAPN1, CAPN1-AS1, CAPN10, CAPN10-DT, CAPN12, CAPN14, CAPN15, CAPN2, CAPN5, CAPN7, CAPNS1,
CAPRIN1, CAPRIN2, CAPS2, CAPZA1, CAPZA2, CAPZB, CARD10, CARD11, CARD11-AS1, CARD14, CARD19, CARD8, CARD9, CARF, CARHSP1, CARHSP1-DT, CARM1, CARMIL1, CARMIL2, CARMIL2P1, CARMIL3, CARNMT1, CARNS1, CARS1, CARS2,
CARTPT, CASC2, CASC3, CASD1, CASK, CASKIN1, CASKIN2, CASP10, CASP2, CASP3, CASP6, CASP7, CASP8, CASP8AP2, CASP9, CASR, CAST, CASTOR1, CASTOR2, CASTOR3P, CASZ1, CAT, CATIP-AS1, CATSPER2, CATSPER2P1,
CATSPER2P2, CATSPERD, CATSPERE, CATSPERG, CATSPERQ, CATSPERT, CATSPERZ, CAV1, CAV2, CAV2-DT, CAVIN3, CBARP, CBFA2T2, CBFA2T3, CBFB, CBL, CBLB, CBLL1, CBLL1-AS1, CBLN1, CBLN2, CBLN3, CBLN4, CBR1, CBR3-AS1,
CBR4, CBX1, CBX2, CBX3, CBX3P2, CBX4, CBX5, CBX6, CBX7, CBX8, CBY1, CC2D1A, CC2D1B, CC2D2B, CCAR1, CCAR2, CCDC102A, CCDC102B, CCDC106, CCDC107, CCDC110, CCDC112, CCDC116, CCDC117, CCDC12,
CCDC120, CCDC121, CCDC122, CCDC124, CCDC125, CCDC126, CCDC127, CCDC13, CCDC13-AS2, CCDC134, CCDC136, CCDC137, CCDC137P1, CCDC138, CCDC14, CCDC140, CCDC142, CCDC144A, CCDC144CP, CCDC144NL, CCDC146, CCDC148, CCDC149, CCDC15, CCDC150,
CCDC157, CCDC158, CCDC159, CCDC162P, CCDC166, CCDC167, CCDC169, CCDC169-SOHLH2, CCDC17, CCDC170, CCDC171, CCDC175, CCDC178, CCDC18, CCDC180, CCDC181, CCDC183, CCDC183-AS1, CCDC185, CCDC186, CCDC187, CCDC191, CCDC194, CCDC197, CCDC200,
CCDC22, CCDC24, CCDC28B, CCDC3, CCDC30, CCDC33, CCDC33-AS1, CCDC34, CCDC38, CCDC39-AS1, CCDC40, CCDC42, CCDC43, CCDC47, CCDC50, CCDC51, CCDC57, CCDC59, CCDC60, CCDC61, CCDC62, CCDC63, CCDC66, CCDC68, CCDC69,
CCDC7, CCDC71, CCDC71L, CCDC74A, CCDC74B, CCDC74BP1, CCDC77, CCDC78, CCDC8, CCDC80, CCDC81, CCDC82, CCDC83, CCDC85A, CCDC85C, CCDC86, CCDC87, CCDC88A, CCDC88B, CCDC88C, CCDC88C-DT, CCDC9, CCDC90B, CCDC91, CCDC92,
CCDC92B, CCDC93, CCDC97, CCDC9B, CCER1, CCER2, CCHCR1, CCK, CCKBR, CCL28, CCM2, CCM2L, CCN1, CCN3, CCN4, CCN5, CCNA1, CCNB1, CCNB2, CCNB3, CCNC, CCND1, CCND2, CCND3, CCND3P1,
CCNDBP1, CCNE1, CCNE2, CCNF, CCNG1, CCNG2, CCNH, CCNI, CCNI2, CCNJ, CCNJL, CCNK, CCNL1, CCNL2, CCNO, CCNO-DT, CCNP, CCNQ, CCNT1, CCNT2, CCNY, CCNYL1, CCNYL2, CCNYL6, CCNYL7,
CCP110, CCPG1, CCR10, CCR6, CCS, CCSAP, CCSER1, CCSER2, CCT2, CCT3, CCT4, CCT5, CCT6A, CCT6B, CCT6P1, CCT6P3, CCT7, CCT8, CCZ1, CCZ1B, CCZ1P1, CD101, CD101-AS1, CD109, CD109-AS1,
CD151, CD164, CD164L2, CD177, CD19, CD200, CD22, CD24, CD247, CD248, CD27, CD27-AS1, CD274, CD276, CD2AP, CD2BP2, CD300A, CD300LB, CD300LG, CD302, CD320, CD37, CD40, CD44, CD44-DT,
CD46, CD46P1, CD47, CD5, CD55, CD58, CD59, CD6, CD63, CD63-AS1, CD72, CD79B, CD81, CD81-AS1, CD82, CD82-AS1, CD83, CD8A, CD8B, CD8B2, CD9, CD99, CD99L2, CD99P1, CDA,
CDADC1, CDAN1, CDC14A, CDC14B, CDC16, CDC20, CDC20-DT, CDC20B, CDC20P1, CDC25A, CDC25B, CDC25C, CDC26, CDC27, CDC34, CDC37, CDC37L1, CDC37L1-DT, CDC40, CDC42, CDC42BPA, CDC42BPB, CDC42BPG, CDC42EP1, CDC42EP2,
CDC42EP3, CDC42EP4, CDC42EP5, CDC42SE1, CDC42SE2, CDC45, CDC50A, CDC6, CDC7, CDC73, CDCA2, CDCA3, CDCA4, CDCA5, CDCA7L, CDCA7P1, CDCA8, CDCP1, CDH1, CDH11, CDH13-AS2, CDH15, CDH16, CDH18-AS1, CDH20,
CDH22, CDH23, CDH24, CDH3, CDH3-AS1, CDH4, CDH4-AS1, CDH6, CDH7, CDH8, CDHR1, CDHR2, CDHR3, CDHR4, CDHR5, CDIN1, CDIP1, CDIPT, CDIPTOSP, CDK1, CDK10, CDK11A, CDK11B, CDK12, CDK13,
CDK14, CDK17, CDK18, CDK19, CDK2, CDK20, CDK2AP1, CDK2AP2, CDK3, CDK4, CDK5, CDK5R1, CDK5R2, CDK5RAP1, CDK5RAP2, CDK5RAP3, CDK6, CDK6-AS1, CDK8, CDK9, CDKL1, CDKL2, CDKL3, CDKL5, CDKN1A,
CDKN1B, CDKN1C, CDKN2A, CDKN2AIP, CDKN2B, CDKN2B-AS1, CDKN2C, CDKN2D, CDKN3, CDNF, CDO1, CDON, CDONP1, CDR2, CDR2-DT, CDR2L, CDRT15P3, CDS1, CDS2, CDSN, CDT1, CDV3, CDX1, CDYL, CDYL-AS1,
CDYL2, CEACAM16, CEACAM16-AS1, CEACAM3, CEACAM7, CEBPA, CEBPA-DT, CEBPB, CEBPB-AS1, CEBPD, CEBPG, CEBPZ, CEBPZOS, CELA3B, CELF1, CELF2, CELF3, CELF4, CELF5, CELF6, CELSR1, CELSR2, CELSR3, CEMIP, CEMIP2,
CEMP1, CENATAC, CEND1, CENPA, CENPB, CENPBD1P, CENPC, CENPCP1, CENPE, CENPF, CENPH, CENPI, CENPK, CENPL, CENPM, CENPN, CENPO, CENPP, CENPQ, CENPS, CENPS-CORT, CENPT, CENPU, CENPV, CENPW,
CENPX, CEP104, CEP112, CEP120, CEP126, CEP128, CEP131, CEP135, CEP15, CEP152, CEP164, CEP170, CEP170B, CEP192, CEP20, CEP250, CEP290, CEP295, CEP350, CEP41, CEP43, CEP44, CEP55, CEP57, CEP57L1,
CEP63, CEP68, CEP70, CEP72, CEP76, CEP78, CEP83, CEP83-DT, CEP85, CEP89, CEP95, CEPT1, CER1, CERCAM, CERK, CERKL, CEROX1, CERS1, CERS2, CERS3, CERS4, CERS5, CERS6, CERT1, CES2,
CES3, CES4A, CETN1, CETN2, CETN3, CETN3-AS1, CFAP100, CFAP100-DT, CFAP119, CFAP144, CFAP161, CFAP184, CFAP20, CFAP206, CFAP20DC, CFAP210, CFAP221, CFAP251, CFAP263, CFAP276, CFAP298, CFAP298-TCP10L, CFAP300, CFAP36, CFAP410,
CFAP418, CFAP418-AS1, CFAP43, CFAP44, CFAP45, CFAP46, CFAP52, CFAP53, CFAP54, CFAP57, CFAP58, CFAP58-DT, CFAP61, CFAP65-AS1, CFAP68, CFAP69, CFAP70, CFAP73, CFAP74, CFAP77, CFAP90, CFAP91, CFAP92, CFAP96, CFAP97,
CFAP97D2, CFAP99, CFD, CFDP1, CFL1, CFL1P1, CFL2, CFLAR, CFTR, CGB7, CGGBP1, CGN, CGNL1, CGREF1, CGRRF1, CH25H, CHAC1, CHAC2, CHAD, CHADL, CHAF1A, CHAF1B, CHAMP1, CHAT, CHCHD1,
CHCHD10, CHCHD2, CHCHD2P1, CHCHD2P11, CHCHD3, CHCHD4, CHCHD6, CHCHD7, CHCT1, CHD1, CHD1L, CHD2, CHD3, CHD4, CHD5, CHD6, CHD7, CHD8, CHD9, CHDH, CHEK1, CHEK2, CHEK2P2, CHERP, CHFR,
CHGA, CHGB, CHIC2, CHID1, CHIT1, CHKA, CHKB, CHKB-CPT1B, CHKB-DT, CHL1, CHLSN, CHML, CHMP1A, CHMP1B, CHMP1B2P, CHMP2A, CHMP2B, CHMP3, CHMP4A, CHMP4B, CHMP4C, CHMP5, CHN1, CHN2, CHODL,
CHP1, CHP2, CHPF, CHPF2, CHPT1, CHRAC1, CHRD, CHRDL1, CHRDL2, CHRM3, CHRNA2, CHRNA3, CHRNA4, CHRNA5, CHRNA6, CHRNA7, CHRNB1, CHRNB4, CHRND, CHRNE, CHRNG, CHROMR, CHST1, CHST10, CHST11,
CHST12, CHST13, CHST14, CHST15, CHST3, CHST5, CHST6, CHST8, CHST9, CHSY1, CHSY3, CHTF18, CHTF8, CHTOP, CHURC1, CHURC1-FNTB, CIAO1, CIAO2A, CIAO2B, CIAO3, CIAPIN1, CIART, CIB1, CIB2, CIBAR1,
CIBAR1-DT, CIBAR1P2, CIBAR2, CIC, CICP28, CIDEA, CIDEB, CIDEC, CIDECP1, CIITA, CILK1, CILP2, CIMAP1B, CIMAP1D, CIMAP2, CIMAP3, CIMIP1, CIMIP2C, CIMIP5, CIMIP6, CINP, CIP2A, CIPC, CIRBP, CIROZ,
CIRSR, CISD1, CISD2, CISD3, CISH, CISTR, CIT, CITED1, CITED2, CIZ1, CKAP2, CKAP2-DT, CKAP2L, CKAP4, CKAP5, CKB, CKLF, CKLF-CMTM1, CKM, CKMT2, CKMT2-AS1, CKS1B, CKS2, CLASP1, CLASP2,
CLASRP, CLBA1, CLCN2, CLCN3, CLCN4, CLCN5, CLCN6, CLCN7, CLCNKA, CLDN10, CLDN11, CLDN14, CLDN14-AS1, CLDN15, CLDN16, CLDN18, CLDN23, CLDN3, CLDN4, CLDN5, CLDN6, CLDN7, CLDND1, CLDND1-AS1, CLDND2,
CLEC12A-AS1, CLEC16A, CLEC1A, CLEC20A, CLEC2L, CLEC4C, CLEC4OP, CLEC9A, CLGN, CLHC1, CLIC1, CLIC3, CLIC4, CLIC5, CLIC6, CLINT1, CLIP1, CLIP2, CLIP3, CLIP4, CLK1, CLK2, CLK3, CLK4, CLMB,
CLMN, CLMP, CLN3, CLN5, CLN6, CLN8, CLN8-AS1, CLOCK, CLP1, CLPB, CLPP, CLPS, CLPSL1, CLPSL2, CLPTM1, CLPTM1L, CLPX, CLSPN, CLSTN1, CLSTN2, CLSTN3, CLTA, CLTB, CLTC, CLTCL1,
CLU, CLUH, CLUHP3, CLUL1, CLVS2, CLXN, CLYBL, CMAS, CMBL, CMC1, CMC2, CMC4, CMIP, CMKLR1, CMPK1P2, CMPK2, CMTM1, CMTM2, CMTM3, CMTM4, CMTM5, CMTM6, CMTM7, CMTM8, CMTR1,
CMTR2, CMYA5, CNBD2, CNBP, CNDP2, CNEP1R1, CNGA1, CNGA4, CNIH1, CNIH2, CNIH3, CNIH3-AS2, CNMD, CNN1, CNN2, CNN3, CNNM2, CNNM4, CNOT1, CNOT10, CNOT11, CNOT12, CNOT2, CNOT3, CNOT4,
CNOT6, CNOT6L, CNOT7, CNOT8, CNOT9, CNP, CNPPD1, CNPY1, CNPY2, CNPY4, CNR1, CNRIP1, CNST, CNTD1, CNTFR, CNTLN, CNTN2, CNTN4, CNTN5, CNTNAP1, CNTNAP2, CNTNAP3, CNTNAP3B, CNTNAP5, CNTNAP5-DT,
CNTRL, CNTROB, COA1, COA3, COA4, COA5, COA6, COA6-AS1, COA7, COA8, COASY, COBL, COBLL1, COCH, COG1, COG2, COG3, COG4, COG5, COG6, COG8, COIL, COL11A2, COL12A1, COL13A1,
COL14A1, COL16A1, COL18A1-AS1, COL18A1-AS2, COL19A1, COL1A1, COL1A2, COL20A1, COL21A1, COL22A1, COL23A1, COL24A1, COL25A1, COL25A1-DT, COL26A1, COL27A1, COL2A1, COL4A1, COL4A2, COL4A2-AS2, COL4A3, COL4A4, COL5A1, COL5A3, COL6A1,
COL6A2, COL6A3, COL6A4P1, COL7A1, COL8A2, COL9A2, COL9A3, COLCA1, COLEC11, COLEC12, COLGALT1, COMMD1, COMMD10, COMMD2, COMMD3, COMMD3-BMI1, COMMD4, COMMD5, COMMD6, COMMD7, COMMD8, COMMD9, COMP, COMT, COMTD1,
COP1, COPB1, COPB2, COPB2-DT, COPE, COPG1, COPG2, COPRS, COPS3, COPS4, COPS5, COPS6, COPS7A, COPS7B, COPS8, COPS8-DT, COPS9, COPZ1, COPZ2, COQ10A, COQ10B, COQ2, COQ4, COQ5, COQ6,
COQ7, COQ7-DT, COQ8A, COQ8B, COQ9, CORIN, CORO1A, CORO1B, CORO1C, CORO2A, CORO2B, CORO6, CORO7, CORO7-PAM16, COSMOC, COTL1, COX10, COX10-DT, COX11, COX14, COX15, COX16, COX17, COX18, COX19,
COX20, COX4I1, COX4I2, COX5A, COX5B, COX6A2, COX6B1, COX6B2, COX6C, COX6CP18, COX7A1, COX7A2L, COX7C, COX8CP1, COXFA4, COXFA4L3, CPA1, CPA5, CPAMD8, CPAMD8P1, CPAP, CPB2-AS1, CPD, CPE, CPEB2,
CPEB2-DT, CPEB3, CPEB4, CPED1, CPLANE1, CPLANE2, CPLX1, CPLX2, CPLX3, CPM, CPNE1, CPNE2, CPNE3, CPNE5, CPNE6, CPNE7, CPNE8, CPNE9, CPOX, CPPED1, CPQ, CPS1, CPSF1, CPSF2, CPSF3,
CPSF4, CPSF4L, CPSF6, CPSF7, CPT1A, CPT1B, CPT1C, CPT2, CPTP, CPVL, CPXCR1, CPXM1, CPXM2, CPZ, CR1, CR1L, CR2, CR382287.2, CR392039.4, CR559946.1, CRABP1, CRABP2, CRACD, CRACDL, CRACR2A,
CRACR2B, CRADD, CRAMP1, CRAT, CRB2, CRB3, CRB3P1, CRBN, CRCP, CREB1, CREB3, CREB3L1, CREB3L2, CREB3L4, CREB5, CREBBP, CREBL2, CREBRF, CREBZF, CREG2, CRELD1, CRELD2, CREM, CRHR1, CRIM1,
CRIM1-DT, CRIP1, CRIP2, CRIP3, CRIPT, CRIPTO, CRISP2, CRISPLD1, CRISPLD2, CRK, CRLF1, CRLF3, CRLS1, CRMP1, CRNKL1, CROCC, CROCC2, CROCCP2, CROCCP3, CROT, CRPPA, CRTAC1, CRTAP, CRTC1, CRTC2,
CRTC3, CRTC3-AS1, CRY1, CRY2, CRYAB, CRYBA2, CRYBB2, CRYBB2P1, CRYBG1, CRYBG2, CRYBG3, CRYGD, CRYGEP, CRYGN, CRYL1, CRYM, CRYZL1, CRYZL2P, CRYZL2P-SEC16B, CS, CSAD, CSDC2, CSDE1, CSE1L, CSE1L-DT,
CSF1, CSF2, CSF2RA, CSF3R, CSGALNACT1, CSGALNACT2, CSGALNACT2-DT, CSK, CSKMT, CSMD1, CSMD2, CSMD3, CSNK1A1, CSNK1A1P1, CSNK1D, CSNK1E, CSNK1G1, CSNK1G2, CSNK2A1, CSNK2A2, CSNK2B, CSPG4, CSPG4P13, CSPG5, CSPP1,
CSRNP1, CSRNP2, CSRP1, CSRP1-AS1, CSRP2, CST2, CST3, CST9, CSTB, CSTF1, CSTF2, CSTF3, CSTF3-DT, CSTPP1, CT62, CT66, CT70, CT75, CT83, CTAGE1, CTAGE10P, CTAGE11P, CTAGE12P, CTAGE13P, CTAGE14P,
CTAGE16P, CTAGE3P, CTAGE7P, CTBP1, CTBP1-AS, CTBP1-DT, CTBP2, CTBS, CTC1, CTCF, CTCFL, CTDNEP1, CTDP1, CTDP1-DT, CTDSP1, CTDSP2, CTDSPL, CTDSPL2, CTF1, CTH, CTHRC1, CTIF, CTNNA1, CTNNA1-AS1, CTNNA2,
CTNNAL1, CTNNB1, CTNNBIP1, CTNNBL1, CTNND1, CTNND2, CTNS, CTPS1, CTPS2, CTR9, CTSA, CTSB, CTSC, CTSD, CTSF, CTSH, CTSL3P, CTSO, CTSV, CTSZ, CTTN, CTTNBP2, CTTNBP2NL, CTU1, CTU2,
CTXN1, CTXND1, CU104787.1, CUEDC1, CUEDC2, CUL1, CUL2, CUL3, CUL4A, CUL4B, CUL5, CUL7, CUL9, CUTA, CUTALP, CUTC, CUX1, CUX2, CWC15, CWC22, CWC25, CWH43, CX3CL1, CXADR, CXADRP3,
CXCL12, CXCL16, CXCL2, CXCL3, CXCL6, CXCR4, CXorf38, CXorf49C, CXorf58, CXXC1, CXXC4, CXXC5, CXXC5-AS1, CYB561, CYB561A3, CYB561D1, CYB561D2, CYB5A, CYB5D1, CYB5D2, CYB5R1, CYB5R2, CYB5R3, CYB5R4, CYB5R5,
CYBA, CYBC1, CYBRD1, CYC1, CYCS, CYFIP1, CYFIP2, CYGB, CYKILR, CYLD, CYMP, CYP11A1, CYP17A1, CYP17A1-AS1, CYP1A1, CYP1B1, CYP1B1-AS1, CYP20A1, CYP21A2, CYP24A1, CYP26A1, CYP26B1, CYP26C1, CYP27A1, CYP27B1,
CYP27C1, CYP2A7, CYP2D8P, CYP2E1, CYP2F1, CYP2J2, CYP2R1, CYP2S1, CYP2T1P, CYP2T3P, CYP2U1, CYP2U1-AS1, CYP2W1, CYP39A1, CYP46A1, CYP4F11, CYP4F12, CYP4F2, CYP4F22, CYP4F3, CYP4F36P, CYP4V2, CYP4X1, CYP51A1, CYP51A1-AS1,
CYP7B1, CYREN, CYRIA, CYRIB, CYS1, CYSRT1, CYSTM1, CYTH1, CYTH2, CYTH3, CYTH4, CYTL1, CYYR1, CZIB, CZIB-DT, D2HGDH, DAAM1, DAAM2, DAB1, DAB2, DAB2IP, DACH2, DACT1, DACT2, DACT3-AS1,
DAD1, DAG1, DAGLA, DAGLB, DALRD3, DANCR, DAO, DAP, DAP-DT, DAP3, DAPK1, DAPK2, DAPK3, DARS1, DARS1-AS1, DARS2, DAW1, DAXX, DAZAP1, DAZAP2, DAZL, DBF4, DBI, DBIL5P, DBN1,
DBNDD1, DBNDD2, DBNL, DBP, DBR1, DBX2, DCAF1, DCAF11, DCAF12, DCAF12L2, DCAF13, DCAF15, DCAF16, DCAF17, DCAF4, DCAF5, DCAF6, DCAF7, DCAF8, DCAKD, DCBLD1, DCBLD2, DCC, DCDC2, DCDC2C,
DCHS1, DCHS2, DCK, DCLK1, DCLK2, DCLK3, DCLRE1A, DCLRE1B, DCLRE1C, DCP1A, DCP1B, DCP2, DCPH1, DCST2, DCTD, DCTN1, DCTN2, DCTN3, DCTN5, DCTN6-DT, DCTPP1, DCUN1D1, DCUN1D2, DCUN1D3, DCUN1D4,
DCUN1D5, DCXR, DCXR-DT, DDA1, DDAH1, DDAH2, DDB1, DDB2, DDC, DDHD1, DDHD1-DT, DDHD2, DDI2, DDIAS, DDIT3, DDIT4, DDIT4L, DDN, DDN-AS1, DDOST, DDR1, DDX1, DDX10, DDX10P2, DDX11,
DDX11-AS1, DDX11L10, DDX11L17, DDX11L2, DDX11L5, DDX17, DDX18, DDX19A, DDX19A-DT, DDX19B, DDX21, DDX23, DDX24, DDX25, DDX27, DDX28, DDX31, DDX39A, DDX39B, DDX39B-AS1, DDX3X, DDX4, DDX41, DDX42, DDX43,
DDX43P3, DDX46, DDX47, DDX49, DDX5, DDX50, DDX51, DDX52, DDX54, DDX55, DDX56, DDX59, DDX59-AS1, DDX6, DDX60L, DEAF1, DECR1, DECR2, DEDD, DEDD2, DEF6, DEF8, DEFA4, DEGS1, DEGS2,
DEK, DELE1, DENND11, DENND1A, DENND1B, DENND1C, DENND2A, DENND2B, DENND2C, DENND2D, DENND3, DENND3-AS1, DENND4A, DENND4B, DENND4C, DENND5A, DENND5B, DENND5B-AS1, DENND6A, DENND6A-DT, DENND6B, DENR, DEPDC1, DEPDC1B, DEPDC4,
DEPDC5, DEPDC7, DEPP1, DERA, DERL1, DERL2, DERL3, DES, DESI1, DESI2, DET1, DEUP1, DEXI, DFFB, DFFBP1, DGAT1, DGAT2, DGAT2-DT, DGCR2, DGCR5-1, DGCR6L, DGCR8, DGKA, DGKD, DGKE,
DGKG, DGKH, DGKI, DGKQ, DGKZ, DGKZP1, DGLUCY, DGUOK, DHCR24, DHCR7, DHCR7-DT, DHDDS, DHDH, DHFR, DHFR2, DHH-AS1, DHODH, DHPS, DHRS1, DHRS11, DHRS12, DHRS13, DHRS2, DHRS3, DHRS4,
DHRS4-AS1, DHRS4L1, DHRS4L2, DHRS7, DHTKD1, DHX15, DHX29, DHX30, DHX32, DHX33, DHX34, DHX35, DHX36, DHX37, DHX38, DHX40, DHX57, DHX58, DHX8, DHX9, DIABLO, DIAPH1, DIAPH2, DIAPH3, DICER1,
DICER1-AS1, DIDO1, DIMT1, DIO3, DIO3OS, DIP2A, DIP2B, DIP2C, DIPK1A, DIPK1B, DIPK2A, DIRAS1, DIRAS2, DIRAS3, DIRC3, DIS3, DIS3L, DIS3L-AS1, DIS3L2, DISC1, DISP2, DISP3, DIXDC1, DKC1, DKFZP434A062,
DKK1, DKK2, DKK3, DKKL1, DLAT, DLC1, DLD, DLEC1P1, DLEU2, DLG1, DLG1-AS1, DLG2, DLG3, DLG4, DLG5, DLGAP1, DLGAP2, DLGAP3, DLGAP4, DLGAP4-AS1, DLGAP5, DLK1, DLK2, DLL1, DLL3,
DLL4, DLST, DLX1, DLX2, DLX2-DT, DLX3, DLX4, DLX6, DMAC2, DMAC2L, DMAP1, DMBX1, DMC1, DMD, DMGDH, DMKN, DMPK, DMRT1, DMRT2, DMRT3, DMRTA2, DMRTB1, DMRTC2, DMTF1, DMTF1-AS1,
DMTN, DMWD, DMXL1, DMXL2, DNA2, DNAAF1, DNAAF10, DNAAF11, DNAAF19, DNAAF3, DNAAF4, DNAAF4-CCPG1, DNAAF5, DNAAF6, DNAAF8, DNAAF9, DNAH1, DNAH10, DNAH11, DNAH14, DNAH17, DNAH2, DNAH3, DNAH7, DNAH8,
DNAH9, DNAI1, DNAI2, DNAI3, DNAI4, DNAI7, DNAJA1, DNAJA2, DNAJA2-DT, DNAJA3, DNAJA4, DNAJA4-DT, DNAJB1, DNAJB11, DNAJB12, DNAJB13, DNAJB14, DNAJB2, DNAJB3, DNAJB4, DNAJB5, DNAJB5-DT, DNAJB6, DNAJB8-AS1, DNAJB9,
DNAJC1, DNAJC10, DNAJC11, DNAJC13, DNAJC14, DNAJC15, DNAJC17, DNAJC18, DNAJC19, DNAJC2, DNAJC21, DNAJC22, DNAJC25, DNAJC25-GNG10, DNAJC27, DNAJC27-AS1, DNAJC28, DNAJC3, DNAJC3-DT, DNAJC30, DNAJC4, DNAJC5, DNAJC5G, DNAJC6, DNAJC7,
DNAJC9-AS1, DNAL1, DNAL4, DNASE1, DNASE1L1, DNASE2, DND1, DNER, DNHD1, DNLZ, DNM1, DNM1L, DNM2, DNM3, DNMBP, DNMT1, DNMT3A, DNMT3B, DNMT3L, DNPEP, DNPEP-AS1, DNTTIP1, DNTTIP2, DOC2A, DOC2B,
DOCK1, DOCK10, DOCK11, DOCK2, DOCK3, DOCK4, DOCK5, DOCK6, DOCK7, DOCK7-DT, DOCK8, DOCK9, DOHH, DOK1, DOK4, DOK5, DOK6, DOK7, DOLK, DOLPP1, DONSON, DOP1A, DOP1B, DORIP1, DOT1L,
DPAGT1, DPCD, DPEP1, DPEP3, DPF1, DPF2, DPF3, DPH1, DPH2, DPH3, DPH5, DPH5-DT, DPH6, DPH6-DT, DPH7, DPM1, DPM2, DPM3, DPP3, DPP4, DPP6, DPP7, DPP8, DPP9, DPPA5,
DPY19L1, DPY19L2, DPY19L2P1, DPY19L2P2, DPY19L2P3, DPY19L2P4, DPY19L2P5, DPY19L3, DPY19L3-DT, DPY19L4, DPY19L4P1, DPY30, DPYD, DPYS, DPYSL2, DPYSL3, DPYSL5, DR1, DRAM1, DRAM2, DRAP1, DRAXIN, DRC1, DRC10, DRC11,
DRC11L, DRC3, DRC4, DRC5, DRC7, DRC8, DRC9, DRD1, DRD2, DRD4, DRD5, DRG1, DRG2, DRGX, DROSHA, DSC2, DSC3, DSCAM, DSCAML1, DSCC1, DSCR9, DSE, DSEL-AS1, DSG2, DSG2-AS1,
DSN1, DSP, DSP-AS1, DST, DSTN, DSTNP2, DSTYK, DTD1, DTD2, DTL, DTNA, DTNB, DTNBP1, DTWD1, DTWD2, DTX1, DTX2, DTX2P1-UPK3BP1-PMS2P11, DTX3, DTX3L, DTX4, DTYMK, DUBR, DUOX1, DUOX2,
DUOXA1, DUS1L, DUS2, DUS3L, DUS4L, DUSP1, DUSP10, DUSP11, DUSP12, DUSP13B, DUSP14, DUSP15, DUSP16, DUSP18, DUSP2, DUSP22, DUSP23, DUSP26, DUSP28, DUSP3, DUSP4, DUSP5, DUSP6, DUSP7, DUSP8,
DUSP9, DUT, DUT-AS1, DUX4L17, DUX4L18, DUX4L26, DUX4L34, DUX4L47, DVL1, DVL2, DVL3, DXO, DYDC1, DYDC2, DYM, DYM-AS1, DYNC1H1, DYNC1I1, DYNC1I2, DYNC1LI1, DYNC1LI2, DYNC1LI2-DT, DYNC2H1, DYNC2I1, DYNC2I2,
DYNC2LI1, DYNLL1, DYNLL2, DYNLL2-DT, DYNLRB1, DYNLRB2, DYNLT1, DYNLT2, DYNLT2B, DYNLT3, DYNLT4, DYNLT5, DYRK1A, DYRK1B, DYRK2, DYRK3, DYRK3-AS1, DYRK4, DYSF, DZANK1, DZIP1, DZIP1L, DZIP3, E2F1, E2F2,
E2F3, E2F4, E2F5, E2F6, E2F7, E2F8, E4F1, EAF1, EAF2, EAPP, EARS2, EBAG9, EBF1, EBF2, EBF3, EBF4, EBI3, EBLN3P, EBNA1BP2, EBP, EBPL, ECD, ECE1, ECE2, ECEL1,
ECEL1P2, ECH1, ECHDC1, ECHDC2, ECHDC3, ECHS1, ECI1, ECI2, ECI2-DT, ECPAS, ECRG4, ECSIT, ECT2, ECT2L, EDA, EDA2R, EDARADD, EDC3, EDC4, EDEM1, EDEM2, EDEM3, EDF1, EDIL3, EDIL3-DT,
EDN2, EDN3, EDNRB, EDRF1, EDRF1-DT, EEA1, EED, EEF1A1, EEF1A1P23, EEF1A2, EEF1AKMT1, EEF1AKMT2, EEF1AKMT3, EEF1B2, EEF1D, EEF1E1, EEF1G, EEF2, EEF2K, EEF2KMT, EEFSEC, EEIG1, EEIG2, EEPD1, EFCAB10,
EFCAB11, EFCAB12, EFCAB13, EFCAB14, EFCAB5, EFCAB6, EFCAB6-DT, EFCAB7, EFCC1, EFEMP1, EFEMP2, EFHB, EFHC1, EFHC2, EFHD1, EFHD2, EFL1, EFNA1, EFNA2, EFNA3, EFNA4, EFNA4-EFNA3, EFNA5, EFNB2, EFNB3,
EFR3A, EFR3B, EFS, EFTUD2, EGFL6, EGFL7, EGFL8, EGFLAM, EGFR, EGLN2, EGLN3, EGR1, EGR2, EGR3, EGR4, EHBP1, EHBP1-AS1, EHBP1L1, EHD1, EHD2, EHD3, EHD4, EHHADH, EHMT1, EHMT2,
EI24, EI24P1, EI24P6, EID1, EID3, EIF1, EIF1AD, EIF1AX, EIF1B, EIF2A, EIF2AK1, EIF2AK2, EIF2AK3-DT, EIF2AK4, EIF2B1, EIF2B2, EIF2B3, EIF2B4, EIF2B5, EIF2D, EIF2S1, EIF2S2, EIF2S3, EIF2S3B, EIF3A,
EIF3B, EIF3D, EIF3F, EIF3FP3, EIF3G, EIF3H, EIF3I, EIF3J, EIF3J-DT, EIF3K, EIF3L, EIF3M, EIF4A1, EIF4A2, EIF4A3, EIF4B, EIF4E, EIF4E1B, EIF4E2, EIF4E3, EIF4EBP1, EIF4EBP2, EIF4EBP3, EIF4ENIF1, EIF4G1,
EIF4G2, EIF4G3, EIF4H, EIF5, EIF5A, EIF5A2, EIF5AP2, EIF5B, EIF6, EIPR1, ELAC1, ELAC2, ELANE, ELAPOR1, ELAPOR2, ELAVL1, ELAVL2, ELAVL3, ELF1, ELF2, ELF3, ELF4, ELFN1-AS1, ELFN2, ELK1,
ELK1P1, ELK3, ELL, ELL2, ELL3, ELMO1, ELMO3, ELMOD1, ELMOD2, ELMOD3, ELN, ELOA, ELOA-AS1, ELOA2, ELOB, ELOBP1, ELOBP2, ELOBP4, ELOC, ELOF1, ELOVL1, ELOVL2, ELOVL2-AS1, ELOVL3, ELOVL4,
ELOVL7, ELP1, ELP2, ELP4, ELP5, ELP6, EMB, EMBP1, EMC1, EMC1-AS1, EMC10, EMC2, EMC3, EMC4, EMC6, EMC7, EMC8, EMC9, EMD, EME1, EME2, EMG1, EMG1-1, EMID1, EMILIN1,
EMILIN2, EMILIN3, EML1, EML2, EML2-AS1, EML3, EML4, EML5, EML6, EMP2, EMP3, EMSY, EMSY-DT, EMX1, EMX2, EMX2OS, EN1, EN2, EN2-DT, ENAH, ENC1, ENDOD1, ENDOG, ENDOV, ENG,
ENGASE, ENHO, ENKD1, ENKUR, ENO1, ENO1-AS1, ENO2, ENO3, ENO4, ENOPH1, ENOSF1, ENOX1, ENOX2, ENPP1, ENPP2, ENPP3, ENPP4, ENPP5, ENPP7, ENPP7P10, ENSG00000004866, ENSG00000063587, ENSG00000064489, ENSG00000103200, ENSG00000105793,
ENSG00000105889, ENSG00000105988, ENSG00000106540, ENSG00000111671, ENSG00000111780, ENSG00000111850, ENSG00000112541, ENSG00000115239, ENSG00000116957, ENSG00000118976, ENSG00000119812, ENSG00000120709, ENSG00000122872, ENSG00000123009, ENSG00000124224, ENSG00000124593, ENSG00000125514, ENSG00000128692, ENSG00000130703, ENSG00000133808, ENSG00000133961, ENSG00000137843, ENSG00000139323, ENSG00000140650, ENSG00000141858,
ENSG00000141979, ENSG00000142539, ENSG00000144455, ENSG00000144785, ENSG00000145075, ENSG00000145391, ENSG00000145979, ENSG00000146521, ENSG00000148362, ENSG00000149557, ENSG00000151067, ENSG00000151327, ENSG00000151611, ENSG00000154874, ENSG00000156273, ENSG00000157306, ENSG00000158169, ENSG00000158747, ENSG00000159216, ENSG00000159239, ENSG00000159247, ENSG00000159712, ENSG00000162840, ENSG00000163602, ENSG00000164053,
ENSG00000164616, ENSG00000165121, ENSG00000166848, ENSG00000166984, ENSG00000167459, ENSG00000167774, ENSG00000167807, ENSG00000168852, ENSG00000169075, ENSG00000169084, ENSG00000169093, ENSG00000169253, ENSG00000170919, ENSG00000171570, ENSG00000171714, ENSG00000172186, ENSG00000172974, ENSG00000173366, ENSG00000174028, ENSG00000174678, ENSG00000175170, ENSG00000175741, ENSG00000176007, ENSG00000176043, ENSG00000176124,
ENSG00000176243, ENSG00000176378, ENSG00000176510, ENSG00000176659, ENSG00000176700, ENSG00000176882, ENSG00000176912, ENSG00000176933, ENSG00000176998, ENSG00000177173, ENSG00000177418, ENSG00000177447, ENSG00000177776, ENSG00000177822, ENSG00000177855, ENSG00000178082, ENSG00000178130, ENSG00000178146, ENSG00000178636, ENSG00000178660, ENSG00000178836, ENSG00000178882, ENSG00000179082, ENSG00000179101, ENSG00000179141,
ENSG00000179277, ENSG00000179342, ENSG00000179899, ENSG00000179967, ENSG00000180015, ENSG00000180071, ENSG00000180105, ENSG00000180385, ENSG00000180610, ENSG00000180867, ENSG00000181097, ENSG00000181101, ENSG00000181135, ENSG00000181222, ENSG00000181511, ENSG00000181741, ENSG00000181977, ENSG00000182109, ENSG00000182257, ENSG00000182347, ENSG00000182351, ENSG00000182621, ENSG00000182625, ENSG00000182814, ENSG00000182912,
ENSG00000183148, ENSG00000183514, ENSG00000183688, ENSG00000183929, ENSG00000184012, ENSG00000184220, ENSG00000184303, ENSG00000184414, ENSG00000185168, ENSG00000185221, ENSG00000185607, ENSG00000185638, ENSG00000185960, ENSG00000186047, ENSG00000186184, ENSG00000186301, ENSG00000186369, ENSG00000186448, ENSG00000186854, ENSG00000186940, ENSG00000187952, ENSG00000188002, ENSG00000188086, ENSG00000188185, ENSG00000188223,
ENSG00000188365, ENSG00000188459, ENSG00000188460, ENSG00000188646, ENSG00000196096, ENSG00000196295, ENSG00000196605, ENSG00000196741, ENSG00000196826, ENSG00000196951, ENSG00000197099, ENSG00000197182, ENSG00000197214, ENSG00000197536, ENSG00000197582, ENSG00000197744, ENSG00000197912, ENSG00000197943, ENSG00000198106, ENSG00000198134, ENSG00000198211, ENSG00000198526, ENSG00000198658, ENSG00000198788, ENSG00000198948,
ENSG00000200084, ENSG00000203321, ENSG00000203397, ENSG00000203414, ENSG00000203441, ENSG00000203497, ENSG00000203546, ENSG00000203616, ENSG00000203706, ENSG00000203709, ENSG00000203761, ENSG00000203804, ENSG00000204003, ENSG00000204031, ENSG00000204053, ENSG00000204055, ENSG00000204060, ENSG00000204071, ENSG00000204352, ENSG00000204429, ENSG00000204434, ENSG00000204529, ENSG00000204685, ENSG00000204860, ENSG00000204894,
ENSG00000205360, ENSG00000205361, ENSG00000205534, ENSG00000205579, ENSG00000205622, ENSG00000205716, ENSG00000205794, ENSG00000206120, ENSG00000206145, ENSG00000206168, ENSG00000206417, ENSG00000206549, ENSG00000212961, ENSG00000213018, ENSG00000213036, ENSG00000213061, ENSG00000213076, ENSG00000213080, ENSG00000213082, ENSG00000213118, ENSG00000213120, ENSG00000213126, ENSG00000213133, ENSG00000213149, ENSG00000213159
